Organism: Homo sapiens
Source: DSigDB
Evidence: ChEMBL activity

Targets (1):
- ADRB1 (adrenoceptor beta 1)

Compound: Salmeterol
